# embryonic ganglion mother cell

Organism: Drosophila melanogaster
Source: FlyBase phenotype annotations (phenotypic class, or the anatomical structure affected)

Any ganglion mother cell of the embryo.

Genes whose perturbation gives this phenotype (9):
- aqz (aaquetzalli): aqz<1> PMID:29942698
- mira (miranda): mira<AB78> PMID:9888987
- CycA (Cyclin A): CycA<C8LR1> PMID:16854973
- pdm2 (POU domain protein 2): pdm2<hs.P> (ectopic) PMID:14973280
- baz (bazooka): baz<815-8> PMID:9889099; baz<4> (germline clone) PMID:10591216
- kuz (kuzbanian): kuz<e29-4> PMID:27070787
- Fer2LCH (Ferritin 2 light chain homologue): Fer2LCH<00035> PMID:26192321
- Fer1HCH (Ferritin 1 heavy chain homologue): Fer1HCH<00451> PMID:26192321
- pros (prospero): pros<17> PMID:17141154

Identifier: FBbt:00001433
Parent terms: is a developing embryonic structure; is a ganglion mother cell; part of presumptive embryonic/larval nervous system
